Set: PMC2808176__F1
Species: Homo sapiens
Database: Harmonizome dataset PFOCR Pathway Figure Associations 2023
Description: Example of pathway segments corresponding to FALZ identified from breast cancer data (Figure drawn with Cytoscape) (Pathway Figure Optical Character Recognition, )
Study: PMC2808176
Link: https://pfocr.wikipathways.org/figures/PMC2808176__F1.html
Set type: pathway

Genes (25):
YBX1 MYO10 RNF14 IL6ST TAF9 GLUL XPA IKBKB LRP2 XBP1 MYB PLAT IRS1 MRFAP1L1 TSNAX BCL2 TES ESR1 MUC1 CCNH EVL FBP1 JUP NRIP1 ERBB3
